# TCF7L2

Organism: Homo sapiens
Source: Harmonizome dataset ChEA Transcription Factor Targets
Set type: transcription factor
Association: target gene-transcription factor associations from low-throughput or high-throughput transcription factor functional studies
Measurement: association by data aggregation

transcription factor 7-like 2 (T-cell specific, HMG-box). This gene encodes a high mobility group (HMG) box-containing transcription factor that plays a key role in the Wnt signaling pathway. The protein has been implicated in blood glucose homeostasis. Genetic variants of this gene are associated with increased risk of type 2 diabetes. Several transcript variants encoding multiple different isoforms have been found for this gene.[provided by RefSeq, Oct 2010] (NCBI Entrez Gene Database, 6934)

Genes (565):
ENY2, GPAM, CACNA2D1, WWTR1, CHMP4C, AGO2, WWOX, ROS1, ARMC8, POU2F3, MCC, MGAT4A, TAS2R4, SLC39A11, ZDHHC4, MGRN1, EPHX1, SMURF1, PDE4B, TSGA10, PDE4D, PIR, INTS7, TMEM184B, NCOA4,
SCLY, SH3RF1, HIPK2, ZNF385B, AGAP1, PCGF1, ARHGEF28, SLC6A6, MUC13, DOT1L, SELENOK, SLC22A1, PIGQ, BTC, LIPC, PTH1R, TEAD1, IDE, ITPK1, JMJD1C, EFEMP1, PCBP3, PAX2, ATM, MTARC1,
SLC35E2A, CDK6, FGGY, HCRTR2, LANCL2, PBX1, ASNSD1, SSPOP, UBTD1, CALD1, GRIK3, HSD11B1, SCAMP1, SGPP2, HPX, NHEJ1, DOCK9, TBC1D22B, CMBL, TOPORS, PLEKHA8, SEMA3F, PTPRZ1, LGTN, UBE2E2,
PLPP5, DIP2C, MGLL, DNAJB12, ZBTB40, P4HA2, TIMM8A, SLC1A2, IFT57, GADD45A, GRIN1, PALMD, BRPF1, MAPKAPK2, PPME1, CMIP, KNSTRN, PIK3AP1, USP6NL, ROBO1, PHKA2, CRISPLD2, LIPA, GORASP2, DAB2IP,
SMARCAL1, DCLK3, HIGD2A, RFTN1, NPTXR, CHD2, EXD2, TMTC4, PARD3, SLC6A12, MLST8, ATP11A, CAST, RAI14, VGLL4, ARID4A, RNF19B, SS18L1, SRGAP2, STARD10, RBBP5, SORD, TOX, LRRK1, GPR107,
GNG7, DDAH2, ASIC2, CPT1A, BCL2, CREB3L2, RERE, SEPHS2, RPL23A, RTN3, CHIC2, CHCHD6, RPLP1, PPP1R9B, DUT, PHLPP1, TMLHE, OSTF1, DYM, OPTN, PANX1, STARD13, TXLNB, MRPS27, DDC,
SHANK2, PDE10A, MAX, COX16, ENTPD5, PARD3B, TTC27, LARGE2, SACK1D, FECH, ZFAND4, TWF1, PLEC, GRAP2, OLFML2A, TTC7A, NRAP, SLC39A14, TCF20, NCALD, VANGL1, PRICKLE1, CDK5RAP1, PDE6A, KCNA1,
CNTNAP4, NCSTN, GUF1, GNB2, CCDC91, SCARB2, SMARCC1, ECE1, MEIG1, ZBTB20, PCMT1, RBM33, LRCH4, RBM47, PODXL, PTPA, RNF216, SHLD2, MKLN1, THRA, TACC1, DYNC2LI1, DHX9, FCGBP, RELL1,
AFF1, PLA2G6, ARF3, XKR5, ELAVL3, CDH2, VDAC2, ALCAM, CXADR, MAD1L1, MSH3, WASL, DPYD, AATF, STK3, HABP2, CARF, EEFSEC, PSEN1, FAM168A, HPCAL1, QPRT, HTRA1, PARP3, DUSP6,
B4GALNT1, DISP1, SPRED1, DLGAP2, RIPOR2, ZMIZ1, TANC1, SH3BGRL, LYRM1, NINJ2, ENO1, NFIA, PTPN14, IRAG1, MAP3K13, PTPRK, HGD, PRKCZ, SLC12A3, CACNA1B, SCML4, GNA12, ONECUT1, SRPK2, FADS2,
TBC1D8, ANO6, MREG, TTLL12, NUP205, PRCP, MMD2, HIP1, MPDU1, HSCB, MORN5, B3GALT4, ATP1A2, GLI2, SCRIB, COBL, PDE7B, SLC10A2, MDFIC, CERS5, MRFAP1, EFCC1, DSTN, BOD1, XKR7,
RIN2, ATP10A, RNASEH2B, TMCO1, ZDHHC9, SF3B3, ABCC3, BABAM2, WSB1, RAD51AP1, RAB11FIP2, PTPRA, CDK14, MRE11, SPPL2A, ATP6V0E2, PIM1, PKM, TRMT1, LRP4, SLC6A3, PRMT1, LEF1, SOX6, MAGI1,
SPMAP2, UBL3, PIK3C2B, SFMBT2, CTSB, ADCY1, ABTB2, ABCD3, TCF4, KLHL6, GMNN, GRAMD1C, TRAIP, LYG1, IFT54, WDTC1, HIVEP1, RNF152, KCNK3, STS, FAM20C, FAM107B, CD247, PTAR1, CD99L2,
TDG, EXT1, USP42, LRRC20, BCAS3, CBLC, DAB1, TMPRSS6, ADK, ACO2, GLDC, GYS2, DPP6, CYP27A1, PRKCA, MTHFD2, TBC1D2, CDK19, SLC25A32, TASP1, SMPD3, CACNA1C, RFT1, ELMO1, ASB13,
DOCK8, DNM3, C9, ABT1, SAMD12, TM7SF3, MAD2L1, SCN4A, ERICH6, REN, SLC11A1, BLOC1S6, CIT, SSH2, EIF3E, KIF26B, CDKL3, SARNP, MTHFS, TNIK, CAMLG, ARHGAP26, TMEM38A, ABR, ZNF503,
CCDC59, CMTR1, SHC2, MYO16, KCNB2, PTEN, F11R, DIS3L2, PPIL1, MMD, CUL9, WWC2, AGAP3, PCDH7, TMBIM6, CCDC22, OPTC, PDGFC, PTPRO, TNNT1, KLF15, ACBD5, DLC1, SORCS2, EIF2B4,
DEFB129, NNT, ADCK1, SSBP3, SEMA4G, ECI2, PMM2, SH3BP5, ZDHHC15, APAF1, NSF, NFIX, AGMAT, FAM174A, SLC25A42, DENND2B, SLC16A7, PSMC2, NEDD9, SCYL3, TM9SF4, TMEM164, MYO1B, CUTC, CRIM1,
NTRK2, MECR, LIN7C, SLC16A10, ELK4, LPP, SPG21, SLC9B2, SUFU, FBP1, NUP93, RNF43, GOPC, LMO4, TRIM23, NIFK, CKAP2, NMNAT3, SH3PXD2A, NARS1, EDEM3, PLA2G12A, NADK, DMGDH, MRPL30,
TRMT11, PBX3, EXOC4, B4GALT1, AEBP2, TKT, IQUB, LDLRAP1, CLIP1, ZNF516, FAHD1, PPA2, TRAK2, PLCB1, ITPR1, RAB11FIP4, VTI1A, SLC7A2, PASK, UCK2, TNKS, TEF, CNOT6, PDE8A, TECTB,
THSD1, GRM8, BAZ1B, TEC, TPCN2, RRAS2, SCAP, CEP112, HDAC8, PITPNB, ETV6, GART, DOC2A, RHBG, PSPH, ROR1, NCOR2, DUS2, USPL1, NCEH1, RBMS1, ZNF622, ADO, SLC13A4, SPINK8,
LMO7, PIGN, AMPH, FANCC, DOCK6, PLB1, MYO10, WDR70, GNAQ, GAS6, NID2, SEMA3E, SEMA5B, SLC22A23, RUVBL1, ASAP1, PRTFDC1, BORCS5, NSMCE2, LHFPL2, COTL1, IL33, IRS1, THADA, EGLN3,
TXNDC17, ALAD, IFFO2, RORA, GOLGA2, LAMC1, RABL3, RMDN3, LCA5L, CD163L1, PRICKLE2, OAT, PDS5B, BACH2, LPIN1, SMAD7, G3BP2, RB1, YEATS2, MYOM2, IGSF9, EGFR, PTPRJ, TST, SCFD1,
BCL9L, UGT1A5, DLGAP1, CCT6B, DYNC2H1, ELFN1, EPHB1, GPR156, LYZ, SLC34A1, ATP2B2, CTBP2, SLC66A1, BAIAP2L1, PPP3CA

Link: http://www.ncbi.nlm.nih.gov/gene/6934
